Phenotype: Reduced vital capacity
Species: Homo sapiens
Database: Human Phenotype Ontology gene annotations
Description: An abnormal reduction on the vital capacity, which is defined as the total lung capacity (volume of air in the lungs at maximal inflation) less the residual volume (i.e., volume of air in the lungs following maximal exhalation) of the lung.
Identifier: HP:0002792
Synonyms: Decreased vital capacity
Parent terms: is a Abnormality on pulmonary function testing

Genes with this phenotype in their diseases (18):
- TTN (titin): myopathy, myofibrillar, 9, with early respiratory failure (OMIM:603689); Hereditary myopathy with early respiratory failure (ORPHA:178464, frequent)
- PYROXD1 (pyridine nucleotide-disulphide oxidoreductase domain 1): myofibrillar myopathy 8 (OMIM:617258, 1/9)
- ACTN2 (actinin alpha 2): myopathy, congenital, with structured cores and z-line abnormalities (OMIM:618654)
- MAP3K20 (mitogen-activated protein kinase kinase kinase 20): myopathy, centronuclear, 6, with fiber-type disproportion (OMIM:617760, 1/5)
- DOK7 (docking protein 7): congenital myasthenic syndrome 10 (OMIM:254300, 4/10)
- ACTA1 (actin alpha 1, skeletal muscle): Childhood-onset nemaline myopathy (ORPHA:171439, occasional)
- KBTBD13 (kelch repeat and BTB domain containing 13): Childhood-onset nemaline myopathy (ORPHA:171439, occasional)
- MYH7 (myosin heavy chain 7): myopathy, myosin storage, autosomal dominant (OMIM:608358, 1/4)
- NEB (nebulin): Childhood-onset nemaline myopathy (ORPHA:171439, occasional)
- SBF2 (SET binding factor 2): Charcot-Marie-Tooth disease type 4B2 (ORPHA:99956, occasional)
- TPM3 (tropomyosin 3): Childhood-onset nemaline myopathy (ORPHA:171439, occasional)
- TPM2 (tropomyosin 2): congenital myopathy 23 (OMIM:609285); Childhood-onset nemaline myopathy (ORPHA:171439, occasional)
- VCP (valosin containing protein): Adult-onset distal myopathy due to VCP mutation (ORPHA:329478, very rare)
- SELENON (selenoprotein N): rigid spine muscular dystrophy 1 (OMIM:602771, 14/14)
- MYPN (myopalladin): MYPN-related myopathy (OMIM:617336, 1/2); Childhood-onset nemaline myopathy (ORPHA:171439, occasional)
- CRPPA (CDP-L-ribitol pyrophosphorylase A): ISPD-related limb-girdle muscular dystrophy R20 (ORPHA:352479, frequent)
- KLHL41 (kelch like family member 41): Childhood-onset nemaline myopathy (ORPHA:171439, occasional)
- MYOT (myotilin): Distal myotilinopathy (ORPHA:98911, occasional)

Genes in whose patients this phenotype was looked for and not seen (1):
- HSPB8 (heat shock protein family B (small) member 8): myopathy, myofibrillar, 13, with rimmed vacuoles (OMIM:621078, 0/1)
